Gene set: response to transforming growth factor beta
Species: Homo sapiens
Database: Harmonizome dataset GO Biological Process Annotations
Description: Any process that results in a change in state or activity of a cell or an organism (in terms of movement, secretion, enzyme production, gene expression, etc.) as a result of a transforming growth factor beta stimulus. (Gene Ontology, GO_0071559)
Link: http://amigo.geneontology.org/amigo/term/GO:0071559
Set type: biological process
Association: gene-biological process associations from curated gene annotations
Measurement: association by literature curation

Genes (42):
- RUNX1 (RUNX family transcription factor 1)
- WNT10A (Wnt family member 10A)
- STAR (steroidogenic acute regulatory protein)
- STK16 (serine/threonine kinase 16)
- ENG (endoglin)
- PDE3A (phosphodiesterase 3A)
- WNT7A (Wnt family member 7A)
- NOX4 (NADPH oxidase 4)
- FBN1 (fibrillin 1)
- WWOX (WW domain containing oxidoreductase)
- WNT2 (Wnt family member 2)
- PDE2A (phosphodiesterase 2A)
- MEF2C (myocyte enhancer factor 2C)
- MAPK7 (mitogen-activated protein kinase 7)
- ARG1 (arginase 1)
- TGFB1 (transforming growth factor beta 1)
- SCX (scleraxis bHLH transcription factor)
- CYP11A1 (cytochrome P450 family 11 subfamily A member 1)
- CLEC3B (C-type lectin domain family 3 member B)
- SFRP1 (secreted frizzled related protein 1)
- WNT5A (Wnt family member 5A)
- TGFBR1 (transforming growth factor beta receptor 1)
- PDCD5 (programmed cell death 5)
- ANKRD1 (ankyrin repeat domain 1)
- XCL1 (X-C motif chemokine ligand 1)
- COL4A2 (collagen type IV alpha 2 chain)
- ZEB1 (zinc finger E-box binding homeobox 1)
- SOX5 (SRY-box transcription factor 5)
- SOX9 (SRY-box transcription factor 9)
- ACVRL1 (activin A receptor like type 1)
- HYAL2 (hyaluronidase 2)
- EDN1 (endothelin 1)
- WNT4 (Wnt family member 4)
- EPB41L5 (erythrocyte membrane protein band 4.1 like 5)
- COL1A1 (collagen type I alpha 1 chain)
- LIMS1 (LIM zinc finger domain containing 1)
- CITED1 (Cbp/p300 interacting transactivator with ED-rich tail 1)
- SOX6 (SRY-box transcription factor 6)
- DAB2 (DAB adaptor protein 2)
- CX3CR1 (C-X3-C motif chemokine receptor 1)
- SMAD7 (SMAD family member 7)
- SMAD4 (SMAD family member 4)
